Gene set: PMC6469946-aav1472 Data File S3.xlsx-PPARG Targets UP RNA-Seq Diet-Supplemental Table 3 PPARG Targets Up Regulated In dKO Vs CONTROL RNA-Seq Diet FDR 0 1 N 290
Species: Homo sapiens
Database: Enrichr library Rummagene signatures
Study: PMC6469946
Set type: gene sets mined from supplementary tables of open-access papers
Resource: https://rummagene.com/

Labelled up (287):
NGRN, RBMS1, ZKSCAN4, RALGDS, MTMR14, INMT, BAHCC1, RFX7, GHR, CAND1, HSDL2, RAP1A, DLST, HEY2, ART3, PABPC3, CDO1, ADIPOQ, P2RY1, ADCY6, GOT2, PDE8A, SLC25A19, ZBTB10, RRAS2,
BTG2, NET1, IRF4, CSTF2T, TM9SF2, ZFP36L2, CST3, HIBADH, OAT, CEPT1, ENPP2, HS2ST1, MEF2D, ADH1C, PRKAR2B, ACSM3, ADH1B, RSRP1, NNMT, MAGED1, PTGES3, LDHB, CTNNB1, AQP7, DOCK9,
FLNB, FUT8, DLK1, PABPC4, AGMO, ING3, SLC25A33, HSPA9, MEX3B, NMB, LZTS2, AQP1, EEIG2, RAB18, GLUD2, AKAP1, NRP2, SPACA1, SIRT4, CPA3, MSN, MYO1B, TOMM34, KIF1B, GSTT2,
SH3GL3, OSBPL11, PFKFB1, ETFA, IRS2, AQP7P3, KLF9, CHRDL1, VNN1, GPM6A, SELENBP1, FBXO21, LUC7L2, APC, FAH, HIPK3, PTMA, CHD1, KDM5B, DDHD1, HMGCS2, TOB2, FAM117A, FMO1, RBP4,
FDX1, TSPAN12, TAF15, EWSR1, GLUL, TMCC3, SRRM1, DOT1L, CTSV, PON1, FZD8, MKNK2, CS, CHP1, AKT1, PLAAT3, SDCBP, TSPAN7, IL17RA, PAPSS2, WDFY1, KDM3A, CLIC4, TM7SF3, GLUD1,
ESR1, SLC5A6, NNAT, HSD17B10, AMN, SP3, PLEKHA8P1, CBR1, NR1D2, KLHL2, ADHFE1, DGKD, OSBPL5, ADH1A, YBX1, LY6H, HADHB, SLC12A2, PDCD4, TBC1D16, CFD, VAT1L, MMUT, MCCC1, GPX3,
NPC1, OAF, BRD2, GRAMD1B, SDC4, REV1, ARHGAP12, IVD, IMPA1, KLF13, CCNI, ACO1, UNG, MYLIP, ASH1L, TAPT1, SLC27A2, CYP2E1, GPX8, DDIT4, PDE3B, ZBTB20, KLF15, SLC19A2, SLC40A1,
GGTA1, LGR4, ACAT1, S100A10, NAMPT, CMBL, MADD, CDKN1C, HDLBP, PPP1R10, NFKBIA, RGMA, PLEKHA8, RHOB, KCTD12, TNS1, ZKSCAN3, SLC15A2, NFIB, PPARA, SEC16B, ACOX1, MIDN, ODF2L, LPL,
GDF5, POSTN, GTF2I, JAG1, IGFBP3, R3HDM1, TNS2, ATP1B3, BCHE, ARID1A, AQP7B, PCBP2, NR2F1, RBBP7, SEPHS2, IVNS1ABP, RPL39L, SRSF6, CAT, PNRC1, ATAD1, CDC42EP3, PRDX3, N4BP2L1, ADORA1,
NEGR1, MAOB, SUN2, RPL7A, HEG1, PER1, CPNE3, KDM6B, CYP27A1, MYO5C, TNFRSF21, BTC, CIB2, PPP1R15B, ECHDC2, KMT2E, BNIP3, AMACR, CBLB, TOB1, SLC1A3, DRAM2, NR4A3, PFKFB3, ACADM,
MC2R, ATG16L1, DGAT2, SUCLA2, CTSL, SRSF7, HNRNPK, OCIAD2, TMBIM1, CDKN2C, IRS1, GPCPD1, IL1RN, PPARG, MAPK8, CNR1, ALDH6A1, RAP1GAP2, MAFB, ATL2, PDIA5, GULP1, PODN, AR, PNP,
PABPC1, NRP1, GSTT2B, PIM3, YTHDC1, PICALM, PDE1A, TNFRSF1B, PPIF, CAV1, PAICS, FAM13A
